# pronephric proximal tubule morphogenesis

Organism: Danio rerio
Source: ZFIN single-gene phenotypes, by affected structure or process
Aspect: biological process

The process in which the anatomical structures of a pronephric nephron proximal tubule are generated and organized. A pronephric nephron tubule is an epithelial tube that is part of the pronephros.

Genes whose perturbation gives this phenotype (2):
- prkci (protein kinase C, iota): (decreased process quality) TU + MO1-prkci ZDB-PUB-141203-60
- sim1a (SIM bHLH transcription factor 1a): (decreased process quality) TU + MO2-sim1a ZDB-PUB-141230-12; (decreased process quality) TU + MO1-sim1a ZDB-PUB-141230-12; (process quality) TU + MO2-sim1a ZDB-PUB-141230-12; 1 more

Identifier: GO:0039011
Synonyms: pronephros proximal tubule morphogenesis
Parent terms: is a pronephric nephron tubule morphogenesis; is a proximal tubule morphogenesis; part of pronephric proximal tubule development
